# hemolysis

Organism: Mus musculus
Source: Mouse Genome Informatics, Mammalian Phenotype annotations of single-gene genotypes

destruction of erythrocytes such that hemoglobin is released from the cells; may occur by many different causal agents such as antibodies, bacteria, chemicals, temperature, and changes in tonicity

Genes whose perturbation gives this phenotype (9):
- Ank1 (ankyrin 1, erythroid): Ank1<nb>/Ank1<nb> PMID:6763106; Ank1<M1Btlr>/Ank1<+> PMID:23934996; Ank1<M1Btlr>/Ank1<M1Btlr> PMID:23934996
- Mfsd2b (MFSD2 lysolipid transporter B, sphingolipid): Mfsd2b<tm1a(KOMP)Wtsi>/Mfsd2b<tm1a(KOMP)Wtsi> PMID:29045386
- Rasa3 (RAS p21 protein activator 3): Rasa3<scat>/Rasa3<scat> PMID:22773809
- Sgms2 (sphingomyelin synthase 2): Sgms2<tm1Jia>/Sgms2<tm1Jia> PMID:19286635
- Slc11a2 (solute carrier family 11 (proton-coupled divalent metal ion transporters), member 2): Slc11a2<mk>/Slc11a2<mk> PMID:5507573
- Slc4a1 (solute carrier family 4 (anion exchanger), member 1): Slc4a1<tm1Llp>/Slc4a1<tm1Llp> PMID:17409310
- Spta1 (spectrin alpha, erythrocytic 1): Spta1<sph-ha>/Spta1<sph-ha> PMID:6763106; Spta1<sph>/Spta1<sph> PMID:6763106
- Sptb (spectrin beta, erythrocytic): Sptb<m1Jus>/Sptb<m1Jus>; Sptb<ja>/Sptb<ja> PMID:6763106
- Uros (uroporphyrinogen III synthase): Uros<tm2Rjde>/Uros<tm3Rjde> PMID:16532394

Further genes annotated to more specific terms (26):
- Abcg5 (ATP binding cassette subfamily G member 5)
- Add2 (adducin 2)
- Ampd3 (adenosine monophosphate deaminase 3)
- Aqp9 (aquaporin 9)
- Atp4a (ATPase, H+/K+ exchanging, gastric, alpha polypeptide)
- Bnip3l (BCL2/adenovirus E1B interacting protein 3-like)
- Cd24a (CD24a antigen)
- Cd59a (CD59a antigen)
- Dmtn (dematin actin binding protein)
- Eif2ak1 (eukaryotic translation initiation factor 2 alpha kinase 1)
- Exoc6 (exocyst complex component 6)
- Fech (ferrochelatase)
- Gpi1 (glucose-6-phosphate isomerase 1)
- Kcnn4 (potassium intermediate/small conductance calcium-activated channel, subfamily N, member 4)
- Klf1 (Kruppel-like transcription factor 1 (erythroid))
- Lcat (lecithin cholesterol acyltransferase)
- Man2a1 (mannosidase 2, alpha 1)
- Nckap1l (NCK associated protein 1 like)
- Nek1 (NIMA (never in mitosis gene a)-related expressed kinase 1)
- Pfkm (phosphofructokinase, muscle)
- Pklr (pyruvate kinase liver and red blood cell)
- Ppp1r15a (protein phosphatase 1, regulatory subunit 15A)
- Prkaa1 (protein kinase, AMP-activated, alpha 1 catalytic subunit)
- Prkab1 (protein kinase, AMP-activated, beta 1 non-catalytic subunit)
- rol (resistance to osmotic lysis)
- Vps13a (vacuolar protein sorting 13A)

Identifier: MP:0010163
Synonyms: erythrocytolysis; erythrolysis; haematolysis; haemolysis; hematolysis; increased haemolysis
Parent terms: is a abnormal erythrocyte physiology
Child terms with annotated genes: abnormal erythrocyte osmotic lysis (31)
